Organism: Mus musculus
Source: MSigDB 2026.2.Mm, Mammalian Phenotype Ontology

Members (9):
Cacna1g, Vamp2, Cacna1b, Npas2, Fos, Tmub1, Frrs1l, Upf3b, Clock

Gene list: MP_DECREASED_SLEEP_DURATION
reduction the amount of time spent asleep in a defined period of time
Exact source: MP:0014639
